# Kdm4b (lysine (K)-specific demethylase 4B)

Organism: Mus musculus
Source: TransmiR v3, ChIP-seq

Level 1: binding at a predicted promoter (15):
- mmu-mir-101c
- mmu-mir-12191
- mmu-mir-12202
- mmu-mir-1893
- mmu-mir-1902
- mmu-mir-1942
- mmu-mir-26b
- mmu-mir-30c-1
- mmu-mir-30e
- mmu-mir-5623
- mmu-mir-6236
- mmu-mir-6951
- mmu-mir-7023
- mmu-mir-7658
- mmu-mir-7671

Level 2: binding at a promoter supported by high-throughput data (12):
mmu-mir-186, mmu-mir-1960, mmu-mir-26a-2, mmu-mir-339, mmu-mir-3473g, mmu-mir-3971, mmu-mir-546, mmu-mir-6418, mmu-mir-6952, mmu-mir-7021, mmu-mir-7038, mmu-mir-8092
